Set: Geographic Atrophy
Species: Homo sapiens
Database: Harmonizome dataset DisGeNET Gene-Disease Associations
Link: https://www.disgenet.org/browser/0/1/0/C1536085
Set type: disease
Association: gene-disease associations curated from genetic association studies
Measurement: genetic association by data aggregation from genome-wide association and other genetic association studies

Genes (79):
- CRP (C-reactive protein)
- EFEMP1 (EGF-like fibulin extracellular matrix protein 1)
- CFI (complement factor I)
- CD59 (CD59 molecule (CD59 blood group))
- SLC16A8 (solute carrier family 16 member 8)
- RAD51B (RAD51 paralog B)
- KCNT2 (potassium sodium-activated channel subfamily T member 2)
- CFD (complement factor D)
- CD200 (CD200 molecule)
- TSPO (translocator protein)
- FUT6 (fucosyltransferase 6)
- TNR (tenascin R)
- PGF (placental growth factor)
- ABCA4 (ATP binding cassette subfamily A member 4)
- CGAS (cyclic GMP-AMP synthase)
- CFHR5 (complement factor H related 5)
- TIMP1 (TIMP metallopeptidase inhibitor 1)
- TLR3 (toll like receptor 3)
- COL4A3 (collagen type IV alpha 3 chain)
- APOE (apolipoprotein E)
- PLXNA2 (plexin A2)
- MMP2 (matrix metallopeptidase 2)
- TMEM97 (transmembrane protein 97)
- NPLOC4 (NPL4 homolog, ubiquitin recognition factor)
- CASP8 (caspase 8)
- CFH (complement factor H)
- VEGFA (vascular endothelial growth factor A)
- CYP21A2 (cytochrome P450 family 21 subfamily A member 2)
- C9 (complement C9)
- SOD2 (superoxide dismutase 2)
- CNN2 (calponin 2)
- CX3CR1 (C-X3-C motif chemokine receptor 1)
- CFB (complement factor B)
- RPE (ribulose-5-phosphate-3-epimerase)
- ACAD10 (acyl-CoA dehydrogenase family member 10)
- AMD1 (adenosylmethionine decarboxylase 1)
- SYN3 (synapsin III)
- LRPAP1 (LDL receptor related protein associated protein 1)
- ABCA1 (ATP binding cassette subfamily A member 1)
- PRPH2 (peripherin 2)
- TNF (tumor necrosis factor)
- DICER1 (dicer 1, ribonuclease III)
- MBP (myelin basic protein)
- TRPM3 (transient receptor potential cation channel subfamily M member 3)
- WHR1 (winged helix repair factor 1)
- HMCN1 (hemicentin 1)
- TDRP (testis development related protein)
- CETP (cholesteryl ester transfer protein)
- PILRA (paired immunoglobin like type 2 receptor alpha)
- GFAP (glial fibrillary acidic protein)
- MMP9 (matrix metallopeptidase 9)
- CHRM3 (cholinergic receptor muscarinic 3)
- CD46 (CD46 molecule)
- COL8A1 (collagen type VIII alpha 1 chain)
- NLRP3 (NLR family pyrin domain containing 3)
- ATF7IP2 (activating transcription factor 7 interacting protein 2)
- CRYAB (crystallin alpha B)
- SKIC2 (SKI2 subunit of superkiller complex)
- IL6 (interleukin 6)
- VIM (vimentin)
- C2 (complement C2)
- CFHR3 (complement factor H related 3)
- ARMS2 (age-related maculopathy susceptibility 2)
- RDH5 (retinol dehydrogenase 5)
- LIPC (lipase C, hepatic type)
- C3 (complement C3)
- C1QTNF5 (C1q and TNF related 5)
- CXCL8 (C-X-C motif chemokine ligand 8)
- MARK4 (microtubule affinity regulating kinase 4)
- CFHR1 (complement factor H related 1)
- ARHGAP21 (Rho GTPase activating protein 21)
- HTRA1 (HtrA serine peptidase 1)
- ALDH1A2 (aldehyde dehydrogenase 1 family member A2)
- EXOC3L2 (exocyst complex component 3 like 2)
- PBX2 (PBX homeobox 2)
- IMPDH1 (inosine monophosphate dehydrogenase 1)
- HDAC9 (histone deacetylase 9)
- B3GLCT (beta 3-glucosyltransferase)
- SRPK2 (SRSF protein kinase 2)
